# Usher syndrome type 3B

Organism: Homo sapiens
Source: GenCC gene-disease validity submissions

Genes (1):
- HARS1 (histidyl-tRNA synthetase 1): strong (autosomal recessive, Labcorp Genetics (formerly Invitae)) PMID:22279524 PMID:22930593; limited (autosomal recessive, G2P) PMID:22279524; limited (autosomal recessive, PanelApp Australia) PMID:26072516 PMID:32333447

Identifier: MONDO:0013788
